Organism: Homo sapiens
Source: GeneSigDB
Tissue: Lung
Study organism: Human
Platform: affy_U133A
Source paper: PMID 17145885, Table21

Genes (30):
BUB1, CCNA2, CCNB1, CCNE2, CDC20, CDC6, CDK1, CDK2, DUT, EZH2, FEN1, HMGA2, HMGB2, MCM3, MCM7, MIR106B, ORC1, PCNA, POLA1, POLA2, PRIM1, RAD51, RFC2, RFC3, RFC4,
RFC5, RRM2, TK1, TOP2A, TYMS

Signature: Lung_Kobayashi06_42genes
Table 2. E2F target genes down-regulated by CL-387 785 at 24 hours NOTE: List of the down-regulated E2F target genes based on an analysis comparing CL-387 785 versus pooled DMSO/gefitinib–treated samples at 24 hours of treatment. Fold change was determined by the fold difference between the means of grouped specimens. Of note  23 of the previously identified 27 E2F target genes were down-regulated. The remaining four genes are not represented on the HG-U133A arrays  i.e.  23 of 23 (100%) of the identifiable genes matched.
